Life stage: 133 min post first-cleavage Ce
Species: Caenorhabditis elegans
Database: WormBase development annotations
Description: The time period encompassing the 133rd minute post first cleavage at 20 Centigrade with respect to Sulston's lineage tree.
Identifier: WBls:0000244
Parent terms: is a occurrent; is a C. elegans life stage occurring during gastrulation; part of gastrulating embryo Ce

Genes expressed at this stage: WBPaper00040986 (54):
dve-1, nhr-25, die-1, lin-13, mep-1, fkh-4, sea-1, hmg-11, nhr-57, tbx-37, mml-1, med-2, tlp-1, hlh-1, cdc-5L, hmg-1.2, tbx-38, pha-4, F38C2.7, nhr-2, ceh-32, lir-2, end-3, cwn-1, ceh-36,
sdz-28, cnd-1, aptf-4, tbx-8, lsy-27, sdc-2, hsp-3, lin-39, swsn-7, his-72, tbx-11, ref-1, hnd-1, pes-1, sdz-38, hlh-26, F16B12.6, skr-8, egl-27, glp-1, mir-57, attf-2, B0310.2, sma-9, pal-1,
tps-2, eor-1, tbx-35, ZK185.1
